# PERCENT LIVER FAT

Organism: Homo sapiens
Source: Enrichr library GWAS Catalog 2025
Set type: genes mapped to variants associated with a trait
Resource: https://www.ebi.ac.uk/gwas

Genes (11):
APOE, GPAM, MAST3, MTARC1, MTTP, PNPLA3, SPATA31H1, TM6SF2, TOR1B, TRIB1, TSSK6
